Organism: Homo sapiens
Source: Probes & Drugs

Targets (25):
- ABCB1 (ATP binding cassette subfamily B member 1): inhibitor; cellular pActivity 5.19
- ADRA1A (adrenoceptor alpha 1A): cellular pActivity 5.64
- ADRA1B (adrenoceptor alpha 1B): cellular pActivity 5.7
- ADRA2B (adrenoceptor alpha 2B): biochemical pActivity 5.28
- ADRA2C (adrenoceptor alpha 2C): biochemical pActivity 4.64
- CHRM1 (cholinergic receptor muscarinic 1): biochemical pActivity 5.11
- CHRM3 (cholinergic receptor muscarinic 3): biochemical pActivity 5.77
- CHRNA4 (cholinergic receptor nicotinic alpha 4 subunit): biochemical pActivity 4.55
- DRD2 (dopamine receptor D2): biochemical pActivity 4.68
- DRD3 (dopamine receptor D3): biochemical pActivity 4.58
- DRD4 (dopamine receptor D4): biochemical pActivity 6.26
- GHSR (growth hormone secretagogue receptor): biochemical pActivity 5.1
- HRH1 (histamine receptor H1): biochemical pActivity 4.64
- KCNH2 (potassium voltage-gated channel subfamily H member 2): biochemical pActivity 5.54
- MAOA (monoamine oxidase A): biochemical pActivity 5.26
- MAOB (monoamine oxidase B): biochemical pActivity 5.26
- NR1I2 (nuclear receptor subfamily 1 group I member 2): biochemical pActivity 4.5; cellular pActivity 4.5
- OPCML (opioid binding protein/cell adhesion molecule like): biochemical pActivity 9.66
- OPRD1 (opioid receptor delta 1): agonist; biochemical pActivity 6.8; cellular pActivity 6.82
- OPRK1 (opioid receptor kappa 1): agonist, partial agonist; biochemical pActivity 7.1; cellular pActivity 6.01
- OPRL1 (opioid related nociceptin receptor 1): biochemical pActivity 6.35
- OPRM1 (opioid receptor mu 1): agonist; biochemical pActivity 9.2; cellular pActivity 8.32; drug target
- SIGMAR1 (sigma receptor chaperone 1): biochemical pActivity 7.93
- SLC22A1 (solute carrier family 22 member 1): cellular pActivity 4.34
- SLC6A3 (solute carrier family 6 member 3): biochemical pActivity 4.6

Compound: FENTANYL
